Transcription factor: Bcl3 (B cell leukemia/lymphoma 3)
Species: Mus musculus
Database: TFLink, small-scale evidence

Targets (16):
- Ccnd1 (cyclin D1): inferred by curator [TRRUST]; PMID 29087512, 11713278
- Ctsl (cathepsin L): inferred by curator [TRRUST]; PMID 21249144, 29087512
- Cxcl10 (C-X-C motif chemokine ligand 10): inferred by curator [TRRUST]; PMID 21249144, 29087512
- Fbxo32 (F-box protein 32): inferred by curator [TRRUST]; PMID 21249144, 29087512
- Ifng (interferon gamma): inferred by curator [TRRUST]; PMID 16790793, 29087512
- Il23a (interleukin 23, alpha subunit p19): inferred by curator [TRRUST]; PMID 18375954, 29087512
- Nfkb1 (nuclear factor of kappa light polypeptide gene enhancer in B cells 1, p105): inferred by curator [TRED, TRRUST]; PMID 15546001, 24459141, 24244019, 17202159, 29087512
- Nfkb2 (nuclear factor of kappa light polypeptide gene enhancer in B cells 2, p49/p100): inferred by curator [TRRUST]; PMID 29087512, 24244019
- Nos1 (nitric oxide synthase 1, neuronal): inferred by curator [TRRUST]; PMID 17641044, 29087512
- Psd (pleckstrin and Sec7 domain containing): inferred by curator [TRED]; PMID 17202159
- Runx1 (runt related transcription factor 1): inferred by curator [TRRUST]; PMID 21249144, 29087512
- Tnf (tumor necrosis factor): inferred by curator [TRED, TRRUST]; PMID 15465827, 17202159, 29087512, 22782967
- Tnfaip3 (tumor necrosis factor, alpha-induced protein 3): inferred by curator [TRRUST]; PMID 19826422, 29087512
- Tnfrsf12a (tumor necrosis factor receptor superfamily, member 12a): inferred by curator [TRRUST]; PMID 21249144, 29087512
- Trim63 (tripartite motif-containing 63): inferred by curator [TRRUST]; PMID 23251550, 21249144, 29087512
- Ubc (ubiquitin C): inferred by curator [TRRUST]; PMID 21249144, 29087512
